Relations of Homo sapiens PTGS1 in curated interaction databases, through Pathway Commons

PTGS1 interacts with ARFGAP3 (IntAct) [PMID 32814053]; CAV1 (BioGRID) [PMID 15230350]; CAV2 (BioGRID) [PMID 15230350]; E2F4 (BioGRID) [PMID 35253629]; FBXO6 (BioGRID) [PMID 22268729]; IMMP1L (BioGRID) [PMID 31617661]; NCL (BioGRID) [PMID 17320986]; NMU (IntAct) [PMID 32814053]; NUCB1 (HPRD) [PMID 8643612]; PTGIS (BioGRID) [PMID 21035466]; PTGS2 (BioGRID) [PMID 18838483]; PTTG1IP (IntAct) [PMID 32814053]; RFFL (IntAct) [PMID 32814053]; RNF123 (BioGRID) [PMID 29676528]; SFTPC (BioGRID) [PMID 33961781]; TGOLN2 (BioGRID) [PMID 35696571]; TP53BP1 (IntAct) [PMID 29656893]; VIRMA (BioGRID) [PMID 29507755].